ZBTB42 (zinc finger and BTB domain containing 42)
Homo sapiens, ChEA3 tissue library, adipose

Content: genes co-expressed with the factor in samples of this tissue

Co-expressed genes (300):
FRMD8, SLC25A1, PCYT2, HACL2, ESRRA, MTFP1, NSDHL, MKNK2, RAB40C, EBP, TALDO1, RAC3, NR2F6, SPHK2, ALDOA, TST, VPS37D, SLC2A6, ACY1, DDX28, DDX49, ZNF672, ECSIT, ISOC2, RP11-573D15.1,
POLD2, ANKRD9, UFSP1, MVK, PWWP2B, KCNK7, RPS2P32, BORCS6, ACADS, DOLPP1, IZUMO4, SARS2, POMGNT1, ACAT2, MCRIP2, ABHD8, SLC25A11, DNAJA3, TLCD1, ACSF2, ACSS2, STK32C, COX10, ADRM1, SCAMP5,
APRT, LETM1, PYCR3, SLC25A22, MRM3, FPGS, FASTKD4, MPC2, MPST, TAF6L, SCAP, LGALS12, LARS2, YARS2, C8orf82, SHBG, DOLK, ECE2, RRP9, ARMC6, MRPS16, PARS2, TMEM53, OGFR, SLC66A1,
NCLN, ANKRD24, TIMM13, BCAT2, UQCRFS1P1, ANKRD13B, KLHL25, APOC1P1, HPS6, SLC66A2, ATG4D, ADISSP, JMJD4, ENDOG, CDK5, TTLL12, NECAB3, COQ9, ZNHIT2, GAMT, ZNF837, LRRC47, MRPL37, FAHD1, ABCB8,
NR1H3, DHCR7, SIL1, GUCD1, TRAP1, ITIH1, EXOSC4, XPNPEP1, MIEF1, PANK1, NRL, KLHL10, CASTOR1, FNDC4, AOC2, ALAS1, FCRLB, MMAB, CLUH, ALG12, HYAL3, MVD, GCAT, CYC1, RP5-994D16.12,
DEAF1, LPCAT3, TMIGD2, NFS1, PCCB, PSMD3, APEH, JMJD7, FASTKD5, CIAPIN1, PEX10, PIAS4, MRPL44, TIGD5, LSS, C1orf53, EI24, ZNF787, RPP25L, CLPB, CCDC85B, ABHD14A, POR, TPGS1, HACD1,
RPUSD1, RP11-234B24.6, TMEM97, ADGRB2, NUDT16L1, MARS2, SELENOO, MON1A, TSFM, MRPS18A, SCO2, GRPEL1, COA3, C1QBP, TARBP2, STARD7, TIMM22, TIMM44, FBXO46, SREBF1, CITED1, ASS1, DNAJC11, NDUFV1, SAC3D1,
TUFM, AFG3L2, BSG, FANCE, TMEM177, UBTD1, ALDH1B1, MRPS12, VPS25, LONP1, SLC38A12, CIAO3, GPT2, TMX2, DDIT4L, LSM4, AC129492.1, PNPLA3, SNTA1, CDC34, IMPDH1, TIMM8B, COPE, GCDH, TMED1,
DHCR24, TWF2, COA4, COMMD5, MLF2, RPUSD2, EIPR1, PRSS50, UQCC4, ADCK5, FNDC11, RCC1L, RNF40, PDF, MSMO1, MAPK12, SNAP47, AP3B2, DVL2, GJD3, EARS2, PHB1, ACAD8, RP11-278L15.6, GYS1,
FDPS, RXRG, HOXB6, GLRX2, GAS2L2, DPP3, AC007325.4, SLC61A1, KLHDC8B, PTGES2, GPER1, MRPL28, HOMEZ, CAMK1, THEM6, CTC-260F20.3, APEX2, ACOT8, VAX2, ALKBH1, TTI1, APMAP, PEX6, BSCL2, LYPLA2,
ABHD15, STAR, NDUFS2, PACSIN3, UQCC1, PAOX, B3GALT6, FAM151A, SLC27A4, MPV17L2, RTL9, ST6GALNAC4, LRRC41, PDSS1, PGAP6, CCDC134, TTC38, PITRM1, RPP40, USP5, MID1IP1, B3GAT3, MCCC2, SNPH, FOXD2,
TARS2, UROS, PDE1B, PLCXD1, SIRT4, HMGCL, AQP11, MRAP, VANGL1, PKD2L1, TMEM129, OPLAH, ACO2, UQCRC1, ATPAF2, FASTK, CCDC71, TSEN34, RP11-500M8.7, INSIG1, PNPO, B9D1, MBD3, COQ2, TUBB2A
